# autosomal dominant distal hereditary motor neuronopathy 2

Organism: Caenorhabditis elegans
Source: Alliance of Genome Resources disease annotations
Evidence codes: IEA electronic annotation

An autosomal dominant distal hereditary motor neuronopathy that is characterized by onset of slowly progressive distal limb weakness and atrophy with onset between 15 to 25 years of age and that has material basis in heterozygous mutation in the gene encoding heat-shock 22-kD protein-8 (HSPB8) on chromosome 12q24.

Associated genes (6):
- hsp-12.1 (SHSP domain-containing protein): implicated via orthology, IEA based on HSPB8 (Hsa), Hsp67Bc (Dme)
- hsp-12.2 (Heat shock protein Hsp-12.2): implicated via orthology, IEA based on HSPB8 (Hsa), Hsp67Bc (Dme)
- hsp-17 (SHSP domain-containing protein): implicated via orthology, IEA based on Hsp67Bc (Dme)
- hsp-25 (SHSP domain-containing protein): implicated via orthology, IEA based on HSPB8 (Hsa), Hspb8 (Mmu)
- hsp-43 (SHSP domain-containing protein): implicated via orthology, IEA based on Hspb8 (Mmu)
- ZK1128.7 (SHSP domain-containing protein): implicated via orthology, IEA based on Hsp67Bc (Dme)

Identifier: DOID:0111206
Synonyms: autosomal dominant adult spinal muscular atrophy IIA; Charcot-Marie-Tooth disease, spinal, IIA; DHMN2A; distal hereditary motor neuronopathy type 2; distal hereditary motor neuronopathy type 2A; distal hereditary motor neuronopathy, type IIA
Parent terms: is a Charcot-Marie-Tooth disease type 2; is a autosomal dominant distal hereditary motor neuronopathy
